# regulation of white fat cell proliferation

Organism: Homo sapiens
Source: Gene Ontology annotations
Aspect: biological process
Evidence codes: IEA electronic annotation

Any process that modulates the frequency, rate or extent of white fat cell proliferation.

Genes annotated directly (1):
- FTO (FTO alpha-ketoglutarate dependent dioxygenase): involved in, IEA

Further genes annotated to more specific terms (2):
VSTM2A, OVOL2

Identifier: GO:0070350
Synonyms: regulation of white adipocyte proliferation; regulation of white adipose cell proliferation
Parent terms: is a regulation of fat cell proliferation
Regulates: regulates white fat cell proliferation
Child terms with annotated genes: negative regulation of white fat cell proliferation (1); positive regulation of white fat cell proliferation (1)
